# heterochromatin island

Organism: Candida dubliniensis CD36
Source: Gene Ontology annotations
Aspect: cellular component
Evidence codes: IEA electronic annotation

A region of facultative heterochromatin formed dynamically at specific loci in response to environmental signals, independently of RNAi.

Genes annotated directly: located in, IEA (4):
- CD36_46680 (cohesin-loading factor complex subunit)
- HDA1 (histone deacetylase)
- MCD1 (kleisin alpha)
- RRP6 (exosome component 3'-5' exonuclease)

Identifier: GO:1990342
Parent terms: is a heterochromatin
